Organism: Homo sapiens
Source: Harmonizome dataset GAD Gene-Disease Associations
Set type: disease
Association: gene-disease associations curated from genetic association studies
Measurement: genetic association by data aggregation from genome-wide association and other genetic association studies

Genes (1):
TNF

Set: obesity ?????????
An eating-related disorder in which excess body fat has accumulated to such an extent that health may be negatively affected. It is commonly defined as a body mass index (weight divided by height squared) of 30 kg/m2 or higher.. A status with BODY WEIGHT that is grossly above the acceptable or desirable weight, usually due to accumulation of excess FATS in the body. The standards may vary with age, sex, genetic or cultural background. In the BODY MASS INDEX, a BMI greater than 30.0 kg/m2 is considered obese, and a BMI greater than 40.0 kg/m2 is considered morbidly obese (MORBID OBESITY). (Experimental Factor Ontology, EFO_0001073)
